# junctional epidermolysis bullosa

Organism: Drosophila melanogaster
Source: Alliance of Genome Resources disease annotations
Evidence codes: IEA electronic annotation

An epidermolysis bullosa that is characterized by recurrent blistering located in the lamina lucida of the basement membrane secondary to minor trauma, which can cause limited wounds, dehydration, electrolyte abnormalities, severe infection, among other issues, and has material basis in mutation in genes related to laminin 332, which strengthens the skin.

Associated genes (4):
- Itgbn (Integrin betanu subunit): implicated via orthology, IEA based on ITGB4 (Hsa)
- mew (multiple edematous wings): implicated via orthology, IEA based on ITGA3 (Hsa), ITGA6 (Hsa)
- LanB2 (Laminin B2): implicated via orthology, IEA based on LAMC2 (Hsa)
- LanA (Laminin A): implicated via orthology, IEA based on LAMA3 (Hsa), Lama3 (Mmu)

Identifier: DOID:3209
Synonyms: congenital junctional epidermolysis bullosa; epidermolysis bullosa junctionalis; epidermolysis bullosa progressiva; Herlitz's disease; Herlitz disease
Parent terms: is a epidermolysis bullosa
Child terms with annotated genes: junctional epidermolysis bullosa with pyloric atresia (2); junctional epidermolysis bullosa Herlitz type (2); junctional epidermolysis bullosa non-Herlitz type (3)
